protein phosphatase regulator activity
Nakaseomyces glabratus CBS 138, Gene Ontology annotations

Binds to and modulates the activity of a protein phosphatase.

Identifier: GO:0019888
Parent terms: is a phosphatase regulator activity
Child terms with annotated genes: protein phosphatase inhibitor activity (2); calcium-dependent protein serine/threonine phosphatase regulator activity (1); protein phosphatase activator activity (1)
Aspect: molecular function
Evidence codes: IEA electronic annotation

Genes annotated directly (2):
- CAGL0C02717g: enables, IEA
- CAGL0D03564g: enables, IEA

Further genes annotated to more specific terms (4):
CNB1, CAGL0K06699g, CAGL0L03586g, CAGL0M13937g
